Organism: Saccharomyces cerevisiae S288C
Source: Gene Ontology annotations
Aspect: biological process
Evidence codes: IBA biological aspect of ancestor; IDA direct assay; IGI genetic interaction; IMP mutant phenotype

Genes annotated directly (10):
- PHO84 (phosphate transporter PHO84): involved in, IMP PMID:17804816
- PHO87 (SPX domain-containing inorganic phosphate transporter): involved in, IMP PMID:17804816; IBA
- PHO90 (SPX domain-containing inorganic phosphate transporter): involved in, IMP PMID:17804816; IBA
- PHO91 (Pho91p): involved in, IMP PMID:17804816; IBA
- PPN1 (endopolyphosphatase): involved in, IDA PMID:11447286; IMP PMID:11447286
- VPH1 (H(+)-transporting V0 sector ATPase subunit a): involved in, IMP PMID:9933515
- VTC1 (Vtc1p): involved in, IMP PMID:11102525; IMP PMID:19390046
- VTC2 (vacuolar transporter chaperone): involved in, IGI with VTC3 PMID:11102525; IMP PMID:11102525
- VTC3 (vacuolar transporter chaperone): involved in, IGI with VTC2 PMID:11102525; IMP PMID:11102525
- VTC4 (Vtc4p): involved in, IMP PMID:11102525; IMP PMID:19390046

Further genes annotated to more specific terms (4):
VTC5, PPX1, DDP1, PPN2

GO term: polyphosphate metabolic process
The chemical reactions and pathways involving a polyphosphate, the anion or salt of polyphosphoric acid.
Identifier: GO:0006797
Synonyms: polyphosphate metabolism
Parent terms: is a phosphorus metabolic process; is a oxoacid metabolic process
Child terms with annotated genes: polyphosphate catabolic process (4); polyphosphate biosynthetic process (5)
